# spermidine catabolic process

Organism: Canis lupus familiaris
Source: Gene Ontology annotations
Aspect: biological process
Evidence codes: IEA electronic annotation

The chemical reactions and pathways resulting in the breakdown of spermidine, N-(3-aminopropyl)-1,4-diaminobutane.

Genes annotated directly (1):
- PAOX (polyamine oxidase): involved in, IEA

Identifier: GO:0046203
Synonyms: spermidine breakdown; spermidine catabolism; spermidine degradation
Parent terms: is a polyamine catabolic process; is a spermidine metabolic process
